ZC3H18-AS1 (Homo sapiens): relations recorded in MSigDB transcription factor motif sets

ZC3H18-AS1 has its expression controlled by CREB1; HOXA9; IL10; LEF1; MEIS1; PTF1A; SP1; STAT3; TGIF1; ZEB1.